# SOX9 (SRY-box transcription factor 9)

Organism: Homo sapiens
Source: ChEA3 tissue library, hematopoietic
Content: genes co-expressed with the factor in samples of this tissue

Co-expressed genes (300):
EPHA2, COL13A1, MMP14, WLS, DKK3, AMOTL2, MXRA8, FAT1, TNC, LOXL1, IRS1, FZD8, FN1, ITGA3, CEP170B, FHOD3, DSP, PERP, FIBIN, SEPTIN10, MMP2, NIBAN2, TUBB3, SH3PXD2B, DCBLD2,
SEMA3F, NT5E, COL6A2, COL4A6, TENM3, LAMC1, ITGB1, GAS6, GPR39, CAVIN3, ERRFI1, GJA1, CDH11, TMEM158, STC2, FLRT3, GLI3, PITX2, TEAD1, COL6A3, MRGPRF, ISM1, IGFBP6, COL5A2, CA12,
CHPF, ADAMTS12, CLMP, LRIG3, EFS, ITGB5, WNT5A, SNPH, SERPINH1, TNFRSF12A, SPRY4, SLC1A1, SNX7, TGFBI, KITLG, FKBP10, IFNWP19, AGRN, LAMB1, CNOT12, FSTL1, IRX2-DT, MYO1B, DAG1, KCNMA1,
ALDH1A3, ANTXR1, PLXNA1, PCBP4, SPEG, NTM, SLC39A2, HAPLN1, COL11A1, STX1A, ADAMTS1, SERINC2, MET, CTB-60B18.15, FBXL7, ARMCX2, SNAI2, EGFR, CD276, GATA6, PDLIM4, SERPINE2, TGFB2, COL6A1, PODXL,
TFAP2A, FOXQ1, PRRX1, HTRA1, ITGAV, RCN3, FBN2, ZBTB45P2, ADGRF4, PCOLCE, IQCJ-SCHIP1, PTPRU, ADAMTS5, ANGPTL2, DPYSL3, GNG12, PCDH18, KIRREL1, COL5A1, RGMB, MRC2, PRTG, CCND1, B3GNT9, COL4A1,
GPR37, COL4A2, COL16A1, HRCT1, HAND1, BAMBI, SHISA6, SLC2A12, EDNRA, SLIT2, CAMSAP2, LRP1, DAB2IP, SP6, SLCO2A1, KIAA1217, CAV1, SYTL5, CST1, PRRX2, RAB25, ITGA2, PCDHGA4, SHC1, FOXC2,
COL1A2, ACTC1, PMEPA1, TWIST2, COL7A1, VASN, CST2, LPAR1, BMP4, LTBP2, ETV1, HOXC10, EVX1, IFI6, TPBG, GPC1, PTPN21, LIN28A, GLIS2, CD151, LYPD6, MATN3, RAPH1, SMARCA1, AHNAK2,
CAP2, TERT, SYDE1, FBN1, IFNE, SCARA3, EFEMP2, ITPR3, LCE1E, VEGFC, BASP1, LYPD1, TPM2, SALL1, KRT8, SOX17, PCDHGA2, FOXD1, KRT19, PFN2, STEAP1, LRRN1, CLDN6, DIO3, LAMA3,
BCL9L, SPSB1, CAVIN1, NQO1, FSCN1, SSC5D, EXT1, VEGFA, LURAP1L, MYOF, CLIC4, SNED1, SERPINE1, GLIS1, SH3BP4, PERM1, SDC4, FNDC4, SFRP2, SMAD6, ITLN2, P3H3, MEDAG, PLEC, RPRM,
PWWP3B, UCN2, FAM20C, LCE1F, NUAK1, GALNT5, OSMR, EMILIN1, KRT18, PDGFRB, DDR2, SIX2, COPZ2, SPARC, NOTCH3, NFE2L1, CALD1, KPRP, PCGF2, SP5, NLGN2, CDS1, FLNC, ANKRD1, NKX1-2,
APP, APLNR, EPAS1, C11orf87, FTH1P2, ITGBL1, LOXL2, SIX1, HAS2, PHLDA1, RNF128, TFPI2, STC1, SFRP1, ZCCHC24, ADGRL2, PAMR1, KRT16P2, TEAD2, IFNWP2, ANXA2, SYT7, SHISAL1, AFDN, ITGA11,
FREM2, SERTAD4, SPATA18, TSPAN4, HSPB8, RRBP1, SH2D5, HMGA2, LAMB2, RP11-760D2.10, OR7E101P, CFC1B, EVA1A, NLRP3P1, LRRC17, HEPH, MYL7, EHF, CCKBR, SMTN, RAB11FIP5, TRNP1, FAP, MFGE8, CLDN1
